TRIM24 (Homo sapiens): relations recorded in curated interaction databases

TRIM24 interacts with ABTB2 (BioGRID) [PMID 33961781]; ACTBL2 (BioGRID) [PMID 35803934]; ACTR6 (BioGRID) [PMID 31753913]; AFF4 (BioGRID) [PMID 31753913]; AGO1 (BioGRID) [PMID 35803934]; AGO2 (BioGRID) [PMID 35803934]; AGO3 (BioGRID) [PMID 35803934]; AGO4 (BioGRID) [PMID 35803934]; AHSG (IntAct/BioGRID) [PMID 24981860]; AKT1 (BioGRID) [PMID 35803934]; ALB (BioGRID) [PMID 35803934]; ALDOA (IntAct/BioGRID) [PMID 24981860]; ANKHD1 (BioGRID) [PMID 35803934]; ANKRD17 (BioGRID) [PMID 35803934]; ANXA5 (IntAct/BioGRID) [PMID 24981860]; APEX1 (BioGRID) [PMID 34079125]; AR (IntAct/BioGRID/HPRD) [PMID 9115274, 19909775, 33640491, 34585037, 35785414]; ARHGDIA (IntAct/BioGRID) [PMID 24981860]; ASF1A (BioGRID) [PMID 34079125]; ATAD3A (BioGRID) [PMID 35803934]; ATF4 (IntAct/BioGRID) [PMID 20211142]; BASP1 (IntAct/BioGRID) [PMID 24981860]; BRCA1 (IntAct/BioGRID) [PMID 21988832]; BRD2 (BioGRID) [PMID 31753913]; BRD7 (BioGRID) [PMID 19909775].
TRIM24 interacts with BRPF1 (BioGRID) [PMID 31753913]; C10orf71 (BioGRID) [PMID 31753913]; CALM1 (BioGRID) [PMID 24981860, 35271311]; CALM2 (IntAct/BioGRID) [PMID 24981860, 35271311]; CALM3 (BioGRID) [PMID 24981860, 35271311]; CALR (IntAct/BioGRID) [PMID 24981860]; CBX1 (BioGRID/HPRD) [PMID 10562550, 35271311]; CBX3 (IntAct/DIP/BioGRID/HPRD) [PMID 10562550, 21531907, 34079125]; CBX5 (IntAct/DIP/HPRD) [PMID 10562550, 21531907]; CBX8 (IntAct/DIP) [PMID 21531907]; CCT8L2 (BioGRID) [PMID 33961781]; CDC16 (IntAct/BioGRID) [PMID 28514442, 33961781]; CDH16 (BioGRID) [PMID 31753913]; CDIPT (HPRD) [PMID 12096914]; CDK12 (BioGRID) [PMID 22939629]; CEP63 (IntAct) [PMID 31413325]; CEP78 (IntAct/BioGRID) [PMID 24981860]; CKB (IntAct/BioGRID) [PMID 24981860]; CMBL (IntAct/BioGRID) [PMID 24981860]; CNKSR1 (IntAct/BioGRID) [PMID 28514442, 33961781]; CNOT1 (BioGRID) [PMID 35803934]; CNOT3 (BioGRID) [PMID 35803934]; CNOT4 (BioGRID) [PMID 35803934]; CNPY2 (IntAct/BioGRID) [PMID 24981860]; CREBBP (BioGRID) [PMID 31554795].
TRIM24 interacts with CRYAA (BioGRID) [PMID 33961781]; CSTB (IntAct/BioGRID) [PMID 24981860]; CUL3 (BioGRID) [PMID 35563538]; CYCS (IntAct/BioGRID) [PMID 24981860]; DCP1A (BioGRID) [PMID 35803934]; DDTL (IntAct/BioGRID) [PMID 24981860]; DDX21 (BioGRID) [PMID 35803934]; DDX39B (IntAct/BioGRID) [PMID 24981860]; DDX41 (BioGRID) [PMID 35803934]; DDX6 (BioGRID) [PMID 35803934]; DHX15 (BioGRID) [PMID 35803934]; DHX30 (BioGRID) [PMID 35803934]; DHX9 (BioGRID) [PMID 35803934]; DNAJC19 (BioGRID) [PMID 33957083]; DNASE2B (BioGRID) [PMID 31753913]; DPP7 (IntAct/BioGRID) [PMID 24981860]; DSC2 (BioGRID) [PMID 31753913]; DSG1 (BioGRID) [PMID 35803934]; DTNBP1 (BioGRID) [PMID 28465353]; E2F1 (BIND) [PMID 12808131]; E2F2 (BioGRID) [PMID 31753913]; EDC4 (BioGRID) [PMID 35803934]; EFTUD2 (BioGRID) [PMID 35803934]; EIF4A3 (BioGRID) [PMID 35803934]; EIF4ENIF1 (BioGRID) [PMID 35803934].
TRIM24 interacts with ELAVL1 (BioGRID) [PMID 35803934]; ELF1 (IntAct/BioGRID) [PMID 35140242]; ELF3 (IntAct/BioGRID) [PMID 35140242]; ELF4 (IntAct/BioGRID) [PMID 35140242]; ELF5 (IntAct/BioGRID) [PMID 35140242]; ENPP6 (BioGRID) [PMID 31753913]; EP300 (BioGRID) [PMID 35906200]; ERG (IntAct/BioGRID) [PMID 35140242]; ESR1 (BIND/IntAct/DIP/BioGRID/HPRD) [PMID 8598193, 9115274, 9259327, 9774463, 10598587, 21164480 and 2 more]; ESR2 (IntAct/BioGRID/HPRD) [PMID 10598587, 11500849, 21182203, 29509190]; ETS1 (IntAct/BioGRID) [PMID 35140242]; ETV4 (IntAct/BioGRID) [PMID 35140242]; FABP5 (IntAct/BioGRID) [PMID 24981860]; FAM120A (BioGRID) [PMID 35803934]; FBXO38 (BioGRID) [PMID 30804394]; FEV (IntAct/BioGRID) [PMID 35140242]; FHIP1B (IntAct) [PMID 34882091]; FLNA (IntAct/DIP) [PMID 22307607]; FMN2 (BioGRID) [PMID 31753913]; FOS (IntAct/BioGRID) [PMID 35140242]; FOSL1 (IntAct/BioGRID) [PMID 20211142]; FOXI1 (IntAct/BioGRID) [PMID 25609649]; GADD45GIP1 (BioGRID) [PMID 31753913]; GARRE1 (BioGRID) [PMID 35803934]; GATA2 (IntAct/BioGRID) [PMID 35140242].
TRIM24 interacts with GGH (IntAct/BioGRID) [PMID 24981860]; GIGYF2 (BioGRID) [PMID 35803934]; GSTO1 (IntAct/BioGRID) [PMID 24981860]; GTF2E1 (BioGRID/HPRD) [PMID 9632676]; H2BC10 (BioGRID) [PMID 34079125]; H2BC21 (BioGRID) [PMID 35271311]; H2BC4 (BioGRID) [PMID 34079125]; H2BC6 (BioGRID) [PMID 34079125]; H2BC7 (BioGRID) [PMID 34079125]; H2BC8 (BioGRID) [PMID 34079125]; H3-3A (BioGRID) [PMID 36089195]; H3-3B (BioGRID) [PMID 36089195]; H3C1 (BioGRID) [PMID 21164480, 29021135, 29129908, 32677374, 34079125, 35332266 and 2 more]; H3C10 (BioGRID) [PMID 21164480, 29021135, 29129908, 32677374, 34079125, 35332266 and 2 more]; H3C11 (BioGRID) [PMID 21164480, 29021135, 29129908, 32677374, 34079125, 35332266 and 2 more]; H3C12 (BioGRID) [PMID 21164480, 29021135, 29129908, 32677374, 34079125, 35332266 and 2 more]; H3C2 (BioGRID) [PMID 21164480, 29021135, 29129908, 32677374, 34079125, 35332266 and 2 more]; H3C3 (BioGRID) [PMID 21164480, 29021135, 29129908, 32677374, 34079125, 35332266 and 2 more]; H3C4 (BioGRID) [PMID 21164480, 29021135, 29129908, 32677374, 34079125, 35332266 and 2 more]; H3C6 (BioGRID) [PMID 21164480, 29021135, 29129908, 32677374, 34079125, 35332266 and 2 more]; H3C7 (BioGRID) [PMID 21164480, 29021135, 29129908, 32677374, 34079125, 35332266 and 2 more]; H3C8 (BioGRID) [PMID 21164480, 29021135, 29129908, 32677374, 34079125, 35332266 and 2 more]; H4C1 (IntAct/DIP/BioGRID) [PMID 21164480, 21531907, 31753913]; H4C11 (IntAct/DIP/BioGRID) [PMID 21164480, 21531907, 31753913]; H4C12 (IntAct/DIP/BioGRID) [PMID 21164480, 21531907, 31753913].
TRIM24 interacts with H4C13 (IntAct/DIP/BioGRID) [PMID 21164480, 21531907, 31753913]; H4C14 (IntAct/DIP/BioGRID) [PMID 21164480, 21531907, 31753913]; H4C15 (IntAct/DIP/BioGRID) [PMID 21164480, 21531907, 31753913]; H4C16 (IntAct/DIP/BioGRID) [PMID 21164480, 21531907, 31753913]; H4C2 (IntAct/DIP/BioGRID) [PMID 21164480, 21531907, 31753913]; H4C3 (IntAct/DIP/BioGRID) [PMID 21164480, 21531907, 31753913]; H4C4 (IntAct/DIP/BioGRID) [PMID 21164480, 21531907, 31753913]; H4C5 (IntAct/DIP/BioGRID) [PMID 21164480, 21531907, 31753913]; H4C6 (IntAct/DIP/BioGRID) [PMID 21164480, 21531907, 31753913]; H4C8 (IntAct/DIP/BioGRID) [PMID 21164480, 21531907, 31753913]; H4C9 (IntAct/DIP/BioGRID) [PMID 21164480, 21531907, 31753913]; HDAC1 (IntAct/DIP) [PMID 21531907]; HDAC2 (IntAct/DIP) [PMID 21531907]; HDGF (IntAct/BioGRID) [PMID 24981860]; HELZ (BioGRID) [PMID 35803934]; HMGN1 (IntAct/BioGRID) [PMID 24981860]; HNF1B (IntAct/BioGRID) [PMID 35140242]; HNF4A (IntAct/BioGRID/HPRD) [PMID 9115274, 35140242]; HNRNPC (BioGRID) [PMID 35803934]; HNRNPM (BioGRID) [PMID 35803934]; HNRNPR (BioGRID) [PMID 35803934]; HNRNPU (BioGRID) [PMID 35803934]; HORMAD2 (BioGRID) [PMID 33961781]; HOXB2 (IntAct) [PMID 35016035]; HSF1 (BioGRID) [PMID 35906200].
TRIM24 interacts with HSP90B1 (IntAct/BioGRID) [PMID 24981860]; HSPA1A (HPRD) [PMID 12677068]; HSPA1B (HPRD) [PMID 12677068]; HSPB1 (IntAct/BioGRID) [PMID 25277244]; HSPE1 (IntAct/BioGRID) [PMID 24981860]; IGF2BP1 (BioGRID) [PMID 35803934]; IGF2BP3 (BioGRID) [PMID 35803934]; ILF2 (BioGRID) [PMID 35803934]; ILF3 (BioGRID) [PMID 35803934]; IMMT (BioGRID) [PMID 35803934]; KLF15 (IntAct/BioGRID) [PMID 35140242]; KLF5 (IntAct/BioGRID) [PMID 35140242]; KLF6 (IntAct/BioGRID) [PMID 35140242]; KLF8 (IntAct/BioGRID) [PMID 35140242]; KNSTRN (BioGRID) [PMID 33961781]; KRT37 (BioGRID) [PMID 33961781]; KRT38 (BioGRID) [PMID 33961781]; KRT39 (BioGRID) [PMID 33961781]; KXD1 (BioGRID) [PMID 33961781]; LCE3D (IntAct/BioGRID) [PMID 24981860]; LHX1 (IntAct/BioGRID) [PMID 35140242]; LHX2 (IntAct/BioGRID) [PMID 35140242]; LHX3 (IntAct/BioGRID) [PMID 35140242]; LHX4 (IntAct/BioGRID) [PMID 35140242]; LMNB1 (BioGRID) [PMID 35803934].
TRIM24 interacts with LSM1 (BioGRID) [PMID 35803934]; LURAP1 (BioGRID) [PMID 33961781]; MACROH2A1 (BioGRID) [PMID 31753913, 35803934]; MACROH2A2 (BioGRID) [PMID 31753913]; MAD2L1 (BioGRID) [PMID 33961781]; MAGEA10 (BioGRID) [PMID 26186194]; MAGEA9 (BioGRID) [PMID 33961781]; MAGEA9B (BioGRID) [PMID 33961781]; MARCKS (IntAct/BioGRID) [PMID 24981860]; MARCKSL1 (IntAct/BioGRID) [PMID 24981860]; MAT2A (IntAct/BioGRID) [PMID 24981860]; MATR3 (BioGRID) [PMID 35803934]; MAX (BIND) [PMID 12808131]; MBD1 (BioGRID) [PMID 31753913]; MCM2 (BioGRID) [PMID 30479348]; MCM4 (BioGRID) [PMID 30479348]; MCM6 (BioGRID) [PMID 30479348]; MCM7 (BioGRID) [PMID 30479348, 35803934]; MDH1 (IntAct/BioGRID) [PMID 24981860]; METTL14 (BioGRID) [PMID 36597993]; MFAP1 (BioGRID) [PMID 31753913]; MIF (IntAct/BioGRID) [PMID 24981860]; MLKL (BioGRID) [PMID 31753913]; MLLT1 (BioGRID) [PMID 31753913]; MOB2 (IntAct/BioGRID) [PMID 24981860].
TRIM24 interacts with MSI1 (BioGRID) [PMID 35803934]; MTNR1B (IntAct/BioGRID) [PMID 26514267]; MTPN (IntAct/BioGRID) [PMID 24981860]; MYC (BIND/IntAct/BioGRID) [PMID 12808131, 30415952, 35140242]; MYH10 (BioGRID) [PMID 35803934]; MYL12B (IntAct/BioGRID) [PMID 24981860]; MYL6 (IntAct/BioGRID) [PMID 24981860]; MYOD1 (IntAct/BioGRID) [PMID 35140242]; NANOG (BioGRID) [PMID 26687479]; NCBP1 (BioGRID) [PMID 35803934]; NCOA1 (BioGRID) [PMID 9774463]; NFE2L2 (IntAct/BioGRID) [PMID 20211142]; NFIC (IntAct/BioGRID) [PMID 35140242]; NFIX (IntAct/BioGRID) [PMID 35140242]; NLRP3 (BioGRID) [PMID 33724611]; NOLC1 (BioGRID) [PMID 31753913]; NONO (BioGRID) [PMID 22939629]; NPC2 (IntAct/BioGRID) [PMID 24981860]; NPM1 (BioGRID) [PMID 8598193, 9115274, 12503607, 31753913]; NR1I3 (BioGRID) [PMID 29101097]; NR2F2 (HPRD) [PMID 9115274]; NR3C1 (BioGRID/HPRD) [PMID 9115274, 31182584]; NR3C2 (BioGRID/HPRD) [PMID 9115274, 10935545, 11518808]; NTAQ1 (IntAct/BioGRID) [PMID 28514442, 33961781]; NTRK1 (BioGRID) [PMID 25921289].
TRIM24 interacts with NUCKS1 (IntAct/BioGRID) [PMID 24981860]; NUDC (IntAct/BioGRID) [PMID 24981860]; NUP35 (BioGRID) [PMID 32344865]; NUP62 (BioGRID) [PMID 33961781]; NUP62CL (BioGRID) [PMID 33961781]; PA2G4 (IntAct/BioGRID) [PMID 24981860]; PADI2 (BioGRID) [PMID 31753913]; PARK7 (IntAct/BioGRID) [PMID 24981860]; PAX6 (IntAct/BioGRID) [PMID 35140242]; PDIA3 (IntAct/BioGRID) [PMID 24981860]; PDIA4 (IntAct/BioGRID) [PMID 24981860]; PDIA6 (IntAct/BioGRID) [PMID 24981860]; PEBP1 (IntAct/BioGRID) [PMID 24981860]; PEX5 (BioGRID) [PMID 30479348]; PFN1 (IntAct/BioGRID) [PMID 24981860]; PGAM1 (IntAct/BioGRID) [PMID 24981860]; PGK1 (IntAct/BioGRID) [PMID 24981860]; PGR (HPRD) [PMID 9115274]; PIAS4 (BioGRID) [PMID 33961781]; PIP (BioGRID) [PMID 35803934]; PLEKHA4 (BioGRID) [PMID 31091453]; PML (BioGRID/HPRD) [PMID 8598193, 9115274, 10610177, 12503607, 34795231]; PPARG (IntAct/BioGRID) [PMID 11500849, 11877444, 30595551, 35140242, 35803934]; PPIB (IntAct/BioGRID) [PMID 24981860]; PPIH (BioGRID) [PMID 31753913].
TRIM24 interacts with PRDX5 (IntAct/BioGRID) [PMID 24981860]; PRNP (BioGRID) [PMID 36543142]; PSD (BioGRID) [PMID 31753913]; PTMA (IntAct/BioGRID) [PMID 24981860]; PTMS (IntAct/BioGRID) [PMID 24981860]; PUM1 (BioGRID) [PMID 35803934]; PUM2 (BioGRID) [PMID 35803934]; QPRT (IntAct/BioGRID) [PMID 26186194, 28514442, 33961781]; RAD18 (BioGRID) [PMID 31753913]; RARA (BioGRID/HPRD) [PMID 8598193, 9115274, 12503607, 31753913]; RBM7 (BioGRID) [PMID 31753913]; RBMX (BioGRID) [PMID 35803934]; RBMXL1 (BioGRID) [PMID 35803934]; RCOR2 (BioGRID) [PMID 31753913]; RFPL4B (IntAct/BioGRID) [PMID 26186194, 28514442]; RIBC2 (BioGRID) [PMID 31753913]; RNF141 (IntAct/BioGRID) [PMID 22493164]; RNF181 (IntAct/BioGRID) [PMID 22493164]; RNF2 (BioGRID) [PMID 24457600]; RNF43 (BioGRID) [PMID 31753913]; RNPS1 (BioGRID) [PMID 31753913]; RPRD1B (IntAct/BioGRID) [PMID 24981860]; RPS16 (BioGRID) [PMID 35803934]; RPS27A (BioGRID) [PMID 35803934]; RPS28 (IntAct/BioGRID) [PMID 24981860].
TRIM24 interacts with RPS3 (BioGRID) [PMID 35803934]; RPS4X (BioGRID) [PMID 35803934]; RSF1 (BioGRID) [PMID 31753913]; RXRA (BioGRID/HPRD) [PMID 8598193, 9115274, 11851396]; SERPINB12 (BioGRID) [PMID 35803934]; SET (BioGRID) [PMID 31753913]; SEZ6L (BioGRID) [PMID 31753913]; SF3B1 (BioGRID) [PMID 22939629, 35803934]; SF3B2 (BioGRID) [PMID 22939629]; SLC25A5 (BioGRID) [PMID 35803934]; SLC25A6 (BioGRID) [PMID 35803934]; SLX4 (BioGRID) [PMID 37071664]; SMAD3 (BioGRID) [PMID 34392614]; SMC1A (BioGRID) [PMID 35803934]; SMC3 (BioGRID) [PMID 35803934]; SMG7 (BioGRID) [PMID 29395067, 35803934]; SNRNP40 (BioGRID) [PMID 37689310]; SNRPA (BioGRID) [PMID 22939629]; SOD1 (IntAct/BioGRID) [PMID 24981860]; SOD2 (IntAct/BioGRID) [PMID 24981860]; SOX17 (IntAct/BioGRID) [PMID 35140242]; SOX2 (IntAct/BioGRID) [PMID 28794006, 35140242]; SOX5 (IntAct/BioGRID) [PMID 35140242]; SOX7 (IntAct) [PMID 35016035]; SP7 (IntAct/BioGRID) [PMID 35140242].
TRIM24 interacts with SPOP (BioGRID) [PMID 30479348, 31753913, 31911863]; SPTAN1 (BioGRID) [PMID 35803934]; SPTBN1 (BioGRID) [PMID 35803934]; SRCAP (BioGRID) [PMID 31753913]; SSB (IntAct/BioGRID) [PMID 24981860]; SSRP1 (BioGRID) [PMID 30479348, 31753913, 35271311]; STAT3 (BioGRID) [PMID 29129908]; STAT6 (IntAct/BioGRID) [PMID 20211142]; STAU1 (BioGRID) [PMID 35803934]; STMN1 (IntAct/BioGRID) [PMID 24981860]; SUMO1 (HPRD) [PMID 11313457]; SUMO2 (IntAct/BioGRID) [PMID 24981860]; SUPT16H (BioGRID) [PMID 30479348, 31753913]; SUPT6H (BioGRID) [PMID 30479348]; SYCE3 (IntAct/BioGRID) [PMID 28514442, 33961781]; SYNCRIP (BioGRID) [PMID 35803934]; TAB1 (IntAct/BioGRID) [PMID 24981860]; TAF1 (BIND) [PMID 12808131]; TAF11 (BioGRID/HPRD) [PMID 9632676]; TAF1B (HPRD) [PMID 12393749]; TAF1C (HPRD) [PMID 12393749]; TAF7 (BioGRID/HPRD) [PMID 9632676]; TAGLN2 (IntAct/BioGRID) [PMID 24981860]; TALDO1 (IntAct/BioGRID) [PMID 24981860]; TANC1 (BioGRID) [PMID 31753913].
TRIM24 interacts with TBCA (IntAct/BioGRID) [PMID 24981860]; TBXT (IntAct/BioGRID) [PMID 35140242]; TCF4 (IntAct/BioGRID) [PMID 25609649]; TERF2IP (BioGRID) [PMID 34079125]; TFDP1 (BioGRID) [PMID 31753913]; TFDP2 (BioGRID) [PMID 31753913]; TGM7 (BioGRID) [PMID 33961781]; THRA (BioGRID/HPRD) [PMID 9115274, 31753913]; TIPARP (BioGRID) [PMID 35439318]; TKT (IntAct/BioGRID) [PMID 24981860]; TLX3 (IntAct/BioGRID) [PMID 35140242]; TNKS1BP1 (BioGRID) [PMID 35803934]; TNRC6A (BioGRID) [PMID 28813667, 35803934]; TNRC6B (BioGRID) [PMID 35803934]; TNRC6C (BioGRID) [PMID 35803934]; TOP1 (BioGRID) [PMID 35271311]; TOP2A (BioGRID) [PMID 31753913, 35803934]; TP53 (IntAct/DIP/BioGRID) [PMID 19556538, 22389628, 24820418, 34795231]; TPI1 (IntAct/BioGRID) [PMID 24981860]; TPM3 (IntAct/BioGRID) [PMID 24981860]; TPM4 (IntAct/BioGRID) [PMID 24981860]; TRAF3 (BioGRID) [PMID 32324863]; TRIM28 (IntAct/DIP/BioGRID/HPRD) [PMID 12684500, 21531907, 29955894, 30479348, 34518220, 35271311]; TRIM33 (IntAct/DIP/BioGRID) [PMID 12096914, 21531907, 24820418, 24981860, 26496610, 30479348 and 3 more]; TRIM37 (BioGRID) [PMID 32908313].
TRIM24 interacts with TRIM52 (BioGRID) [PMID 33961781]; TRIM67 (BioGRID) [PMID 36215168]; TRIM8 (IntAct/BioGRID) [PMID 22493164]; TUT4 (BioGRID) [PMID 35803934]; UBE2D1 (BioGRID) [PMID 32324863]; UBE2I (BioGRID) [PMID 29523690]; UBE2U (IntAct/BioGRID) [PMID 19690564]; USP37 (BioGRID) [PMID 26299517]; VDR (HPRD) [PMID 9115274]; VPS72 (BioGRID) [PMID 31753913]; XPC (BioGRID) [PMID 31753913]; XPO1 (BioGRID) [PMID 32324863, 35803934]; XRCC5 (BioGRID) [PMID 35803934]; XRCC6 (BioGRID) [PMID 35803934]; YEATS4 (BioGRID) [PMID 31753913]; YTHDC2 (BioGRID) [PMID 35803934]; YY1 (IntAct/BioGRID) [PMID 35140242]; ZC3H18 (BioGRID) [PMID 31753913]; ZC3HAV1 (BioGRID) [PMID 35803934]; ZCCHC8 (BioGRID) [PMID 31753913]; ZIM2 (IntAct/BioGRID) [PMID 28514442, 33961781]; ZMYM2 (BioGRID) [PMID 32891193]; ZNF10 (BioGRID/HPRD) [PMID 9016654]; ZNF133 (IntAct/BioGRID) [PMID 28514442, 33961781]; ZNF17 (BioGRID) [PMID 33961781].
TRIM24 interacts with ZNF254 (IntAct/BioGRID) [PMID 28514442, 33961781]; ZNF264 (IntAct/BioGRID) [PMID 28514442, 33961781]; ZNF287 (BioGRID) [PMID 33961781]; ZNF324B (IntAct/BioGRID) [PMID 28514442, 33961781]; ZNF330 (BioGRID) [PMID 34079125]; ZNF331 (IntAct/BioGRID) [PMID 28514442, 33961781]; ZNF383 (BioGRID) [PMID 33961781]; ZNF418 (BioGRID) [PMID 33961781]; ZNF460 (BioGRID) [PMID 33961781]; ZNF483 (IntAct/BioGRID) [PMID 28514442, 33961781]; ZNF484 (BioGRID) [PMID 33961781]; ZNF543 (BioGRID) [PMID 33961781]; ZNF550 (IntAct/BioGRID) [PMID 28514442, 33961781]; ZNF695 (IntAct/BioGRID) [PMID 28514442, 33961781]; ZNF718 (BioGRID) [PMID 33961781]; ZNF726 (BioGRID) [PMID 33961781]; ZNF764 (IntAct/BioGRID) [PMID 28514442, 33961781]; ZNF776 (BioGRID) [PMID 33961781]; ZNF785 (IntAct/BioGRID) [PMID 28514442, 33961781]; ZRANB1 (BioGRID) [PMID 35944360].